thioredoxin-disulfide reductase (NADPH) activity
Candidozyma auris, Gene Ontology annotations

Catalysis of the reaction: thioredoxin-dithiol + NADP+ = thioredoxin-disulfide + H+ + NADPH.

Identifier: GO:0004791
Synonyms: NADPH:oxidized thioredoxin oxidoreductase activity; thioredoxin reductase (NADPH) activity; thioredoxin-disulfide reductase (NADP) activity
Parent terms: is a antioxidant activity; is a protein-disulfide reductase [NAD(P)H] activity
Aspect: molecular function
Evidence codes: IEA electronic annotation

Genes annotated directly (1):
- CJI97_001516: enables, IEA
